Organism: Homo sapiens
Source: Harmonizome dataset COMPARTMENTS Curated Protein Localization Evidence Scores
Set type: cellular component
Association: protein-cellular component associations by integrating evidence from manual literature curation
Measurement: association by literature curation

Genes (11):
CPSF6, PCF11, CSTF2, NUDT21, CPSF7, CPSF1, CPSF4, CPSF3, CPSF2, CLP1, FIP1L1

Set: mrna cleavage factor complex
Any macromolecular complex involved in cleavage or polyadenylation of mRNA molecules. (Gene Ontology, GO_0005849)
